Organism: Gallus gallus
Source: Gene Ontology annotations
Aspect: biological process
Evidence codes: IBA biological aspect of ancestor; IEA electronic annotation; ISS sequence or structural similarity

Genes annotated directly (3):
- HTR1A (5-hydroxytryptamine receptor 1A): involved in, IEA
- SCG5 (secretogranin V): involved in, IBA; IEA
- ANXA1 (annexin A1): involved in, IEA; ISS

Further genes annotated to more specific terms (102):
- A0A8V0X7R9
- A0A8V0XY91
- A0A8V0YJ50
- A0A8V0ZSH6
- AACS (acetoacetyl-CoA synthetase)
- ABCC8 (ATP binding cassette subfamily C member 8)
- ADCY5 (adenylate cyclase 5)
- ADCY8 (adenylate cyclase 8)
- ADCYAP1 (adenylate cyclase activating polypeptide 1)
- ADRA2A (adrenoceptor alpha 2A)
- BMP4 (bone morphogenetic protein 4)
- BMP7 (bone morphogenetic protein 7)
- BRSK1 (BR serine/threonine kinase 2)
- C1QTNF1 (C1q and TNF related 1)
- C1QTNF3 (C1q and TNF related 3)
- C2CD2L (C2CD2 like)
- CACNA2D1 (calcium voltage-gated channel auxiliary subunit alpha2delta 1)
- CACNG4 (calcium voltage-gated channel auxiliary subunit gamma 4)
- CAPN10 (calpain 10)
- CCN3 (cellular communication network factor 3)
- CHD7 (chromodomain helicase DNA binding protein 7)
- CHGA (chromogranin A)
- CLOCK (clock circadian regulator)
- CRHBP
- CRHR1
- CRY2 (cryptochrome circadian regulator 2)
- CYP19A1 (cytochrome P450 family 19 subfamily A member 1)
- DOC2B (double C2 domain beta)
- EDN3 (endothelin 3)
- EFNA5 (ephrin A5)
- FAM3D (family with sequence similarity 3, member D)
- FFAR4 (free fatty acid receptor 4)
- FGB (fibrinogen beta chain)
- FGG (fibrinogen gamma chain)
- FOXO1 (forkhead box O1)
- FSHR
- G6PC2 (glucose-6-phosphatase catalytic subunit 2)
- GAL (galanin and GMAP prepropeptide)
- GCG (glucagon)
- GCK (glucokinase)
- GDF9 (growth differentiation factor 9)
- GHRL (ghrelin/obestatin prepropeptide)
- GIP (gastric inhibitory polypeptide)
- GJA1 (gap junction protein alpha 1)
- GNAZ (G protein subunit alpha z)
- GNRH1
- GPER1 (G protein-coupled estrogen receptor 1)
- GPRC6A (G protein-coupled receptor class C group 6 member A)
- GRP (gastrin releasing peptide)
- HADH (hydroxyacyl-CoA dehydrogenase)
- HNF4A (hepatocyte nuclear factor 4 alpha)
- HTR1F (5-hydroxytryptamine receptor 1F)
- IGF1 (insulin like growth factor 1)
- IL6 (interleukin 6)
- INFG (interferon gamma)
- INHA (inhibin alpha subunit)
- INHBA (inhibin beta A subunit)
- INHBB (inhibin beta B subunit)
- ISL1 (ISL LIM homeobox 1)
- KCNJ11 (potassium inwardly rectifying channel subfamily J member 11)
- KCNK16 (potassium two pore domain channel subfamily K member 16)
- KCNK9 (potassium two pore domain channel subfamily K member 9)
- KLF7 (Kruppel like factor 7)
- LEP (leptin)
- LOC107051846 (uncharacterized LOC107051846)
- LOC121110414 (corticoliberin-like)
- LRRC8A (leucine rich repeat containing 8 VRAC subunit A)
- MCU (mitochondrial calcium uniporter)
- MLXIPL (MLX interacting protein like)
- MTNR1B (melatonin receptor 1B)
- NEUROD1 (neuronal differentiation 1)
- NKX3-1 (NK3 homeobox 1)
- NMB (neuromedin B)
- NOS2 (nitric oxide synthase 2)
- NPVF (neuropeptide VF precursor)
- NR1D1 (nuclear receptor subfamily 1 group D member 1)
- NR3C1 (nuclear receptor subfamily 3 group C member 1)
- PASK (PAS domain containing serine/threonine kinase)
- PICK1 (protein interacting with PRKCA 1)
- PRL (prolactin)
- RAB11FIP1 (RAB11 family interacting protein 1)
- RAB11FIP3 (RAB11 family interacting protein 3)
- RAC1 (ras-related C3 botulinum toxin substrate 1 (rho family, small GTP binding protein Rac1))
- RBP4 (retinol binding protein 4)
- REST (RE1 silencing transcription factor)
- RFX6 (regulatory factor X6)
- SELENOT (selenoprotein T)
- SIRT4 (sirtuin 4)
- SLC2A2 (solute carrier family 2 member 2)
- SNX4 (sorting nexin 4)
- SOX11 (SRY-box 11)
- SPP1 (secreted phosphoprotein 1)
- SRRM3 (serine/arginine repetitive matrix 3)
- SSTR5 (somatostatin receptor 5)
- STXBP4 (syntaxin binding protein 4)
- SYT7 (synaptotagmin VII)
- TCF7L2 (transcription factor 7-like 2 (T-cell specific, HMG-box))
- TGFB1 (transforming growth factor beta 1)
- TM7SF3 (transmembrane 7 superfamily member 3)
- TNFSF11 (tumor necrosis factor superfamily member 11)
- TRPM5 (transient receptor potential cation channel, subfamily M, member 5)
- VIP (vasoactive intestinal peptide)

GO term: regulation of hormone secretion
Any process that modulates the frequency, rate or extent of the regulated release of a hormone from a cell.
Identifier: GO:0046883
Parent terms: is a regulation of cell communication; is a regulation of hormone levels; is a regulation of signaling; is a regulation of secretion by cell
Regulates: regulates hormone secretion
Child terms with annotated genes: regulation of gonadotropin secretion (10); positive regulation of hormone secretion (56); negative regulation of hormone secretion (25); regulation of adiponectin secretion (3); regulation of peptide hormone secretion (76); regulation of histamine secretion by mast cell (1); regulation of steroid hormone secretion (13); regulation of testosterone secretion (1)
